Organism: Danio rerio
Source: FishEnrichr library GO Molecular Function 2018
Set type: genes annotated to a Gene Ontology molecular function

Genes (9):
- dnase1l4
- dmc1 (DNA meiotic recombinase 1)
- dnase1l1 (deoxyribonuclease 1 like 1)
- dnase1l1l (deoxyribonuclease I-like 1-like)
- zranb3 (zinc finger, RAN-binding domain containing 3)
- ercc5 (ERCC excision repair 5, endonuclease)
- rad51 (RAD51 recombinase)
- dffb (DNA fragmentation factor subunit beta)
- dnase1 (deoxyribonuclease I)

Set: deoxyribonuclease activity (GO:0004536)
